Organism: Homo sapiens
Source: miEAA, miRPathDB GO Biological process mature

microRNAs (3):
hsa-miR-4690-5p hsa-miR-4799-5p hsa-miR-29c-3p

microRNA set: cortisol biosynthetic process
